# L-valine degradation

Organism: Homo sapiens
Source: Biocyc, Enrichment Map gene sets

Genes (12):
ABAT, ACAD8, ALDH6A1, BCAT1, BCAT2, BCKDHA, BCKDHB, DBT, DLD, ECHS1, HIBADH, HIBCH

Identifier: VALDEG-PWY
